Organism: Homo sapiens
Source: ChEA3 tissue library, pancreas
Content: genes co-expressed with the factor in samples of this tissue

Co-expressed genes (300):
SMC4 POLQ ASPM KNTC1 CGREF1 KIF14 EXO1 STIL UHRF1 TICRR EN2 ATAD2 MCM10 HJURP TCFL5 KIF18A RP11-551L14.8 NCAPG2 CIT PRC1 CDCA7 SHCBP1 NT5E GART EIF3B
FANCI EZH2 PHLDA1 TOPBP1 CENPF ECT2 GEN1 MYC LMNB1 CIP2A MTHFD1 KIF11 BZW2 BLM FIGNL1 NEMP2 CKAP2L CHAF1A HELLS ARHGAP11A DLGAP5 MCM8 PPM1G E2F8 BUB1
DHFR DNMT1 NCAPG DTL MCM3 DEPDC7 DBF4 CDCA2 MCIDAS KMT5A GMPS TCOF1 RAD54L CKAP2 BRCA2 BUB1B MCM6 CEP55 NUF2 KIF4A DNAAF5 FOXM1 KIF23 SNX5 KNL1
MKI67 KIF18B ADORA2B DKC1 WDHD1 SIX4 HOXB9 LRP8 ANLN CKAP5 GPSM2 MSH2 TRAP1 NDC80 KIF2C EME1 RAD51AP1 PRDM8 DIAPH3 RFWD3 RRP1B RP11-22B23.2 DLX1 NUSAP1 TMPO
DONSON MRGBP KCTD5 CHEK2 DEPDC1 GINS1 CDK1 NDC1 KIF20A CLSPN DDX27 DDX12P NCAPD2 HEATR1 ZIC5 CDC6 DUXAP8 AURKA ALG1L13P DSCC1 NOLC1 ANAPC1 AC243687.1 HMMR ORC1
HASPIN DSN1 E2F1 CDC25B PRR11 PLK4 MRE11 CHEK1 CCNA2 NUP155 PARPBP CSE1L IL9RP3 TRIP13 NFE2L3 NCAPH HNRNPAB NOP2 TUFM ATIC TFAP2A LMNB2 ENTR1 TOP2A RUMY1
KIF20B CDCA8 UTP14A HNRNPA2B1 GNL3LP1 KIF15 MCCC2 PLBD1 OTX1 ANKRD27 TLR6 SRPK1 RP11-551L14.7 SH3TC2 TTK TPX2 MYOF NASP SMURF2 TROAP MCM7 SPDL1 FAM81A ERCC6L CALB2
ERI1 OSBPL3 RACGAP1 NTSR1 TOP1 CENPE KREMEN2 INCENP DHX33 OSBPL1A CBX3 NEK2 NEMP1 BRIP1 SIX1 KPNA4 SNX8 ZMYM1 TTF2 CDCA7L RFC4 DDIAS SMS MELK TOP1MT
RAET1K MGAT5B CGAS ICAM5 HOXB7 SPC24 CDCA5 RYK RRM2 TMEM171 NUP160 PABPC1 SGO2 RP4-800G7.3 SLCO1B7 CDC25A CENPA SPRY4 RAD54B CENPO NUP107 EREG PAXIP1 BORA NUCLEOLIN
MTBP INTS13 PAICS NPAS2 GS1-393G12.13 RP11-216L13.21 EPOP AUNIP MCM4 USP1 LIN9 GATA2 BTN2A3P KIF22 MYBL2 IGF2BP3 PKMYT1 HDGF ESCO2 SRSF2 RP11-545J16.1 TARBP1 FANCM UCK2 SPAG5
KNSTRN ADSS2 U2SURP CENPI SMC2 NOP58 CDC45 MYBL1 NOC3L KIFC1 BIRC5 GPAT3 POLE SLC7A5P1 ZNF488 PTMA HENMT1 PDCD11 LRPPRC GEMIN5 DBF4B ZNF217 FANCA P2RX5 FASTKD4
NAP1L4P1 COLGALT1 RNF182 MTHFD1L ANKRD13B FAM86JP CTD-2318O12.1 MASTL TYMS MGME1 RFC2 CTB-52I2.4 EIF2S2 SGO1 ACOT7 DLX4 KRT8P12 WARS1 SASS6 PRIM2 COTL1 ANP32E RUMY4 DNTTIP1 ULBP3

Transcription factor: HOXA11 (homeobox A11)
